Osteochondrosis
Homo sapiens, DisGeNET, all sources

UMLS: C0029429
Class: Disease or Syndrome

Score 0.1 to 0.3 (4):
- ACTB (actin beta)
- ACTG1 (actin gamma 1)
- FGFR1 (fibroblast growth factor receptor 1)
- KRAS (KRas proto-oncogene, GTPase)

Score below 0.1, mostly text-mined (5):
BMP2, COL9A2, GABRA1, HMGA2, ECA1
